Organism: Danio rerio
Source: ZFIN single-gene phenotypes, by affected structure or process
Aspect: zebrafish anatomy

Genes whose perturbation gives this phenotype (5):
- cep41 (centrosomal protein 41): (increased distribution) AB + MO1-cep41 ZDB-PUB-190122-11
- esf1 (ESF1 nucleolar pre-rRNA processing protein): (decreased amount) esf1<ouc4/ouc4> (TU) ZDB-PUB-180804-5; (decreased amount) esf1<ouc3/ouc3> (TU) ZDB-PUB-180804-5; (decreased amount) esf1<ouc5/ouc5> (TU) ZDB-PUB-180804-5
- gldc (glycine decarboxylase): (spatial pattern) WT + MO1-gldc + MO2-gldc ZDB-PUB-221224-9
- prickle1a (prickle homolog 1a): (establishment of cell polarity disrupted) prickle1a<ch105/ch105>; vu234Tg ZDB-PUB-190206-15
- prickle1b (prickle homolog 1b): (establishment of cell polarity disrupted) vu234Tg + MO1-prickle1b ZDB-PUB-190206-15

Phenotype: migratory cranial neural crest
Migratory cranial neural crest population that develops from premigratory cranial neural crest. This group of neural crest has undergone ectomesenchymal transition and delamination.
Identifier: ZFA:0007087
Parent terms: is a cranial neural crest; is a migratory neural crest
